# positive regulation of nuclear-transcribed mRNA poly(A) tail shortening

Organism: Candida albicans SC5314
Source: Gene Ontology annotations
Aspect: biological process
Evidence codes: IBA biological aspect of ancestor

Any process that increases the frequency, rate or extent of poly(A) tail shortening of a nuclear-transcribed mRNA. Poly(A) tail shortening is the decrease in length of the poly(A) tail of an mRNA from full length to an oligo(A) length.

Genes annotated directly (1):
- RPB7 (DNA-directed RNA polymerase II subunit): involved in, IBA

Identifier: GO:0060213
Parent terms: is a regulation of nuclear-transcribed mRNA poly(A) tail shortening; is a positive regulation of mRNA catabolic process
Regulates: positively regulates nuclear-transcribed mRNA poly(A) tail shortening
